Organism: Danio rerio
Source: FishEnrichr library Phenotype GeneRIF
Set type: genes linked to the term through PubMed papers that mention both

Genes (10):
- atp1b1a (ATPase Na+/K+ transporting subunit beta 1a)
- epcam (epithelial cell adhesion molecule)
- foxi3a (forkhead box I3a)
- gpx4a (glutathione peroxidase 4a)
- gpx4b (glutathione peroxidase 4b)
- grhl1 (grainyhead like transcription factor 1)
- grhl3 (grainyhead like transcription factor 3)
- irf6 (interferon regulatory factor 6)
- llgl2 (LLGL scribble cell polarity complex component 2)
- prkci (protein kinase C, iota)

Gene list: periderm
